# Atrial reentry tachycardia

Organism: Homo sapiens
Source: Human Phenotype Ontology gene annotations

Genes with this phenotype in their diseases (1):
- NODAL (nodal growth differentiation factor): heterotaxy, visceral, 5, autosomal (OMIM:270100, 2/14)

Identifier: HP:0011699
Parent terms: is a Atrial arrhythmia
